Gene set: sn38
Species: Homo sapiens
Database: Harmonizome dataset GeneRIF Biological Term Annotations
Set type: biological term
Association: gene-biological term associations from literature-supported statements describing functions of genes
Measurement: association by literature curation

Genes (8):
ABCB6, ABCG2, ACLY, TOP1, TTK, UGT1A1, UGT1A7, UGT1A9
